# phosphotyrosine residue binding

Organism: Mus musculus
Source: Gene Ontology annotations
Aspect: molecular function
Evidence codes: IBA biological aspect of ancestor; IDA direct assay; IEA electronic annotation; IMP mutant phenotype; IPI physical interaction; ISO sequence orthology; ISS sequence or structural similarity; TAS traceable author statement

Binding to a phosphorylated tyrosine residue within a protein.

Genes annotated directly (17):
- Ldlrap1 (low density lipoprotein receptor adaptor protein 1): enables, ISS; IEA; ISO
- Shc1 (src homology 2 domain-containing transforming protein C1): enables, ISO; IEA
- Mapk3 (mitogen-activated protein kinase 3): enables, IMP PMID:14636584; IEA
- Bcar3 (breast cancer anti-estrogen resistance 3): enables, IEA; ISS; ISO
- Mapk1 (mitogen-activated protein kinase 1): enables, IMP PMID:14636584; IEA
- Cbl (Cbl proto-oncogene): enables, IEA
- Ptpn6 (protein tyrosine phosphatase, non-receptor type 6): enables, IPI with UniProtKB:P27812 PMID:10229828; IBA; IEA; ISO
- Socs3 (suppressor of cytokine signaling 3): enables, IMP PMID:16302975
- Samsn1 (SAM domain, SH3 domain and nuclear localization signals, 1): enables, ISO; IBA; IEA
- Sh2d3c (SH2 domain containing 3C): enables, IEA
- Sh2d1b1 (SH2 domain containing 1B1): enables, IDA PMID:9000139
- Grb2 (growth factor receptor bound protein 2): enables, IBA; ISO; IEA
- Shb (src homology 2 domain-containing transforming protein B): enables, IBA; IEA; ISO
- Grb10 (growth factor receptor bound protein 10): enables, TAS PMID:15664450
- Zap70 (zeta-chain (TCR) associated protein kinase): enables, IPI with Cd247 (has input Cd247) PMID:8196616; IPI with Cd3g (has input Cd3g) PMID:8196616; IPI with Cd3e (has input Cd3e) PMID:8196616
- Fgr (FGR proto-oncogene, Src family tyrosine kinase): enables, IDA PMID:11672534; IEA; ISO
- Cblb (Cbl proto-oncogene b): enables, IEA

Genes annotated directly: enables, IEA; ISO (21):
- Abl1 (Abl proto-oncogene 1, non-receptor tyrosine kinase)
- Cblc (Cbl proto-oncogene c)
- Crk (Crk proto-oncogene, adaptor protein)
- Crkl (Crk like proto-oncogene, adaptor protein)
- Hck (Hck proto-oncogene, Src family tyrosine kinase)
- Lck (lck proto-oncogene, Src family tyrosine kinase)
- Nck2 (non-catalytic region of tyrosine kinase adaptor protein 2)
- Pfn1 (profilin 1)
- Pik3r1 (phosphoinositide-3-kinase regulatory subunit 1)
- Pik3r2 (phosphoinositide-3-kinase regulatory subunit 2)
- Pik3r3 (phosphoinositide-3-kinase regulatory subunit 3)
- Plcg2 (phospholipase C, gamma 2)
- Ptpn11 (protein tyrosine phosphatase, non-receptor type 11)
- Ptpn3 (protein tyrosine phosphatase, non-receptor type 3)
- Ptpn5 (protein tyrosine phosphatase, non-receptor type 5)
- Rasa1 (RAS p21 protein activator 1)
- Stap1 (signal transducing adaptor family member 1)
- Syk (spleen tyrosine kinase)
- Vav1 (vav guanine nucleotide exchange factor 1)
- Vav2 (vav guanine nucleotide exchange factor 2)
- Yes1 (YES proto-oncogene 1, Src family tyrosine kinase)

Genes annotated directly: enables, IBA (5):
Grap, Grap2, Shd, She, Sla

Genes annotated directly: enables, ISO (5):
- Abl2 (ABL proto-oncogene 2, non-receptor tyrosine kinase)
- Acp2 (acid phosphatase 2, lysosomal)
- Irs1 (insulin receptor substrate 1)
- Sh3bp2 (SH3-domain binding protein 2)
- Shc3 (src homology 2 domain-containing transforming protein C3)

Identifier: GO:0001784
Parent terms: is a protein phosphorylated amino acid binding
